Organism: Homo sapiens
Source: Harmonizome dataset PhosphoSitePlus Substrates of Kinases
Set type: kinase
Association: substrate-kinase associations from low-throughput or high-throughput phosphoproteomics data
Measurement: association by data aggregation

Genes (1):
TDP2

Gene set: ACVR1B
activin A receptor, type IB. This gene encodes an activin A type IB receptor. Activins are dimeric growth and differentiation factors which belong to the transforming growth factor-beta (TGF-beta) superfamily of structurally related signaling proteins. Activins signal through a heteromeric complex of receptor serine kinases which include at least two type I and two type II receptors. This protein is a type I receptor which is essential for signaling. Mutations in this gene are associated with pituitary tumors. Alternate splicing results in multiple transcript variants.[provided by RefSeq, Jun 2010] (NCBI Entrez Gene Database, 91)
Link: http://www.ncbi.nlm.nih.gov/gene/91
